Kinase: TP53RK (TP53 regulating kinase)
Species: Homo sapiens
Database: KEA3, ARCHS4.coexp library
Content: genes co-expressed with the kinase across public RNA-seq samples

Co-expressed genes (300):
ABT1, ACTL6A, AKR7A2, ANKEF1, APBB3, APEX1, ARF4, ASF1A, ATP6V0E1, AURKAIP1, BCAS2, BCL7B, BDH2P1, BRIX1, BUD31, C1D, C1QBP, CACYBP, CALM2, CCT6A, CFL1, CHCHD1, CHCHD2, CHIC2, CISD2,
CLTA, CMC1, CMSS1, CNBP, CNPY2, COMT, COX5A, CSNK2B, CYC1, CYCS, DAD1, DCK, DCPS, DCTPP1, DCUN1D5, DGCR6L, DNAAF2, DNAJC19, DNAJC8, DNAJC9, DNPH1, DPM1, DTYMK, DUSP12, DUT,
EBNA1BP2, EID1, EIF3F, EIF4A3, EIF4EBP1, EIF5, EIF6, ELOC, EMC4, EMC6, EMC7, EMC8, EPPIN, EXOSC3, EXOSC4, FAM32A, FANCF, FARSA, FBXO15, FOXA3, FXN, GADD45GIP1, GCSH, GCSHP5, GLRX2,
GNAI3, GNG5, GOSR2, GRWD1, GTF2A2, GTF3A, GTF3C6, H2AZ1, HINT1, HINT2, HMGN1, HMGN2P10, HSPBP1, IFRD2, IGFL4, IMP3, IMP4, INTS5, IPO7P2, ISCA2, JAGN1, JPT1, JTB, KLF1, KTI12,
LAGE3, LAIR2, LAMTOR5, LIG3, LRIF1, LRRC75A, LSM10, LSM12P1, LSM2, LSM4, LSM5, LSM7, MALSU1, MCMDC2, MCTP2, MCTS1, MEA1, MED10, MED30, MIF, MMEL1, MPV17L2, MRPL15, MRPL16, MRPL21,
MRPL27, MRPL28, MRPL3, MRPL34, MRPL36, MRPL51, MRPL52, MRPL57, MRPL58, MRPL9, MRPS12, MRPS18A, MRPS18B, MRPS23, MRPS24, MRPS26, MRPS34, MRPS7, MSNP1, MTCH2, MTX2, MYDGF, NAA38, NAXE, NCBP2AS2,
NDUFA3, NDUFA9, NDUFAB1, NDUFAF4, NDUFB10, NDUFB11, NDUFB6, NDUFC2, NHP2, NIFK, NIFKP6, NIP7, NME1, NOL7, NOP10, NOP16, NT5C, NUBP2, NUDC, NXT1, OR7E5P, OR8L1P, PAFAH1B3, PCMT1, PDCD2L,
PDCD5, PDCD6, PET117, PEX14, PFDN2, PFN1, PHB1, PHLDA2, POLR2F, POLR2G, POLR2J, POLR2K, POMP, POP4, POP7, PPIA, PPP2CA, PRDX4, PRELID1, PRMT6, PSMA2, PSMA7, PSMB1, PSMD8, PSMG1,
PSPHP1, PTRH2, PTS, PUF60, PYCARD, PYURF, RAB10, RAB1A, RAN, RANBP1, RAP1B, RBM4, RBM8A, RCN2, RDH14, REEP6, REXO2, RHEB, RNF5, RPL12P35, RPL21P126, RPL36AL, RPL7AP58, RPP25, RPP40,
RPS19BP1, RRS1, SAP18, SCAND1, SDHAF1, SDHAF2, SEC61B, SELENOS, SF3B5, SLBP, SLC25A3, SLC39A3, SLC3A2, SLC75A1, SLIRP, SLX1A, SMDT1, SNAPIN, SNRNP40, SNRPB, SNRPC, SNRPE, SNRPG, SNU13, SRD5A1,
SRD5A1P1, SRP14, SRSF9, SSBP1, STOML2, SUB1, TAF7, TBCB, TBCC, TGS1, THOC3, TIGD1, TIMM10, TIMM13, TIMM17A, TIMM21, TIMM23, TIMM8B, TMEM11, TMEM147, TMEM223, TMEM70, TMSB4X, TOMM22, TOMM5,
TPH2, TRIAP1, TRMT10C, TRMT112, TSEN15, TSEN34, TXNDC17, UBE2I, UBE2N, UBXN1, UQCR11, UQCRFS1, UQCRQ, UTP18, VBP1, VPS72, VTA1, WDR18, YAF2, YWHAQ, ZNF35, ZNF444, ZNF480, ZNF706, ZNHIT2
